nucleosome organization
Canis lupus familiaris, Gene Ontology annotations

A process that is carried out at the cellular level which results in the assembly, arrangement of constituent parts, or disassembly of one or more nucleosomes.

Identifier: GO:0034728
Synonyms: nucleosome organisation
Parent terms: is a chromatin remodeling; is a protein-DNA complex organization
Child terms with annotated genes: nucleosome assembly (46); nucleosome disassembly (8)
Aspect: biological process
Evidence codes: IBA biological aspect of ancestor; IEA electronic annotation

Genes annotated directly: involved in, IBA; IEA (4):
SUPT6H, SMARCA1, CHD1, CHD2

Genes annotated directly: involved in, IEA (4):
SMARCA5 MCM3AP SUPT16H SETD2

Further genes annotated to more specific terms (50):
SET, TSPYL2, TNP1, H1-1, HP1BP3, MACROH2A2, NAP1L5, A0A8I3MMK0, A0A8I3NVP5, H1-10, H1-8, MPO, KAT6B, SSRP1, LOC119868780, H1-6, ATAD2B, LOC119867697, A0A8I3Q3X7, LOC119877881, CHRAC1, LOC119868772, H1-0, A0A8I3PFA5, H1-3,
GRWD1, A0A8I3NXI1, SART3, H1-4, SPTY2D1, NAP1L1, KAT6A, H1-5, A0A8I3NWY3, H3C4, H1-2, H2AC25, TSPYL5, A0A8I3PMJ3, A0A8I3PM98, ATAD2, SHPRH, A0A8I3PWE4, CHAF1B, NAP1L4, DNAJC9, SOX9, CHAF1A, DAXX, A0A8I3NNQ0
